GO term: cortisol metabolic process
Species: Rattus norvegicus
Database: Gene Ontology annotations
Description: The chemical reactions and pathways involving cortisol, the steroid hormone 11-beta-17,21-trihydroxypregn-4-ene-3,20-dione. Cortisol is synthesized from cholesterol in the adrenal gland and controls carbohydrate, fat and protein metabolism and has anti-inflammatory properties.
Identifier: GO:0034650
Synonyms: cortisol metabolism
Parent terms: is a glucocorticoid metabolic process; is a primary alcohol metabolic process; is a ketone metabolic process; is a olefinic compound metabolic process; is a tertiary alcohol metabolic process
Child terms with annotated genes: cortisol biosynthetic process (6)
Aspect: biological process
Evidence codes: IBA biological aspect of ancestor; IEA electronic annotation; ISO sequence orthology

Genes annotated directly (4):
- Cyp11a1 (cytochrome P450, family 11, subfamily a, polypeptide 1): involved in, IBA
- Cyp11b1 (cytochrome P450, family 11, subfamily b, polypeptide 1): involved in, IBA
- Hsd11b2 (hydroxysteroid 11-beta dehydrogenase 2): involved in, IEA; ISO
- Cyp11b2 (cytochrome P450, family 11, subfamily b, polypeptide 2): involved in, IBA

Further genes annotated to more specific terms (4):
Cacna1h, Cyp11b3, Cyp21a1, Cyp17a1
